muscle organ development
Danio rerio, ZFIN single-gene phenotypes, by affected structure or process

The process whose specific outcome is the progression of the muscle over time, from its formation to the mature structure. The muscle is an organ consisting of a tissue made up of various elongated cells that are specialized to contract and thus to produce movement and mechanical work.

Identifier: GO:0007517
Parent terms: is a animal organ development; is a muscle structure development
Child terms with annotated genes: visceral muscle development (1); branchiomeric skeletal muscle development (6); chordate pharyngeal muscle development (1); muscle organ morphogenesis (9); skeletal muscle organ development (79)
Aspect: biological process

Genes whose perturbation gives this phenotype (4):
- lama2 (laminin subunit alpha 2): (disrupted) WT + MO1-lama2 ZDB-PUB-070427-21; (disrupted) lama2<teg15a/teg15a> ZDB-PUB-070427-21; (disrupted) WT + MO3-lama2 ZDB-PUB-070427-21
- loxa (lysyl oxidase a): (disrupted) WT + MO2-loxa ZDB-PUB-080512-9
- dkk3a (dickkopf WNT signaling pathway inhibitor 3a): (arrested) WT + MO1-dkk3a ZDB-PUB-100322-10
- chst11 (carbohydrate sulfotransferase 11): (disrupted) WT + MO1-chst11 ZDB-PUB-090112-5

Further genes annotated to more specific terms (87):
- unm_tg248c
- dag1 (dystroglycan 1)
- selenon (selenoprotein N)
- sne
- atoh8 (atonal bHLH transcription factor 8)
- apobec2b (apolipoprotein B mRNA editing enzyme catalytic subunit 2b)
- pbx4 (pre-B-cell leukemia transcription factor 4)
- washc4 (WASH complex subunit 4)
- mah
- unm_te252
- smyd2a (SET and MYND domain containing 2a)
- slp
- si:ch211-185a18.2 (si:ch211-185a18.2)
- unm_tu254
- gfra3 (GDNF family receptor alpha 3)
- npas4l (neuronal PAS domain protein 4 like)
- smo (smoothened, frizzled class receptor)
- myod1 (myogenic differentiation 1)
- sky
- robo1 (roundabout, axon guidance receptor, homolog 1 (Drosophila))
- six1b (SIX homeobox 1b)
- boc (BOC cell adhesion associated, oncogene regulated)
- gja3 (gap junction protein, alpha 3)
- artnb (artemin b)
- pdlim7 (PDZ and LIM domain 7)
- ppargc1a (peroxisome proliferator-activated receptor gamma, coactivator 1 alpha)
- myo18b (myosin XVIIIB)
- itga7 (integrin subunit alpha 7)
- tcf21 (transcription factor 21)
- f11r.1 (F11 receptor, tandem duplicate 1)
- qkia (QKI, KH domain containing, RNA binding a)
- dus
- fapz
- cert1a (ceramide transporter 1a)
- prdm1a (PR domain containing 1a, with ZNF domain)
- tgfbi (transforming growth factor, beta-induced)
- hmgcra (3-hydroxy-3-methylglutaryl-CoA reductase a)
- myog (myogenin)
- lamb1a (laminin subunit beta 1a)
- ilk (integrin linked kinase)
- lrpprc (leucine-rich pentatricopeptide repeat containing)
- ret (ret proto-oncogene receptor tyrosine kinase)
- rnf2 (ring finger protein 2)
- dpf3 (double PHD fingers 3)
- wwtr1 (WW domain containing transcription regulator 1)
- ctcf (CCCTC-binding factor (zinc finger protein))
- nphs1 (NPHS1 adhesion molecule, nephrin)
- apobec2a (apolipoprotein B mRNA editing enzyme catalytic subunit 2a)
- shha (sonic hedgehog signaling molecule a)
- tbx1 (T-box transcription factor 1)
- tur
- nup210 (nucleoporin 210)
- unm_tm271b
- popdc2 (popeye domain cAMP effector 2)
- tm4sf5 (transmembrane 4 L six family member 5)
- dld (deltaD)
- fub
- nfixa (nuclear factor I/Xa)
- msc (musculin (activated B-cell factor-1))
- slw
- col22a1 (collagen, type XXII, alpha 1)
- parvb (parvin, beta)
- hspg2 (heparan sulfate proteoglycan 2)
- fzd7a (frizzled class receptor 7a)
- hem
- lnc.lemp (lncRNA encoded micropeptide)
- lamb2 (laminin subunit beta 2)
- unm_tj254
- smad4a (SMAD family member 4a)
- inpp5ka (inositol polyphosphate-5-phosphatase Ka)
- buf
- lamc1 (laminin subunit gamma 1)
- sil1 (SIL1 nucleotide exchange factor)
- tbx6 (T-box transcription factor 6)
- marcksa (myristoylated alanine-rich protein kinase C substrate a)
- ttn.2 (titin, tandem duplicate 2)
- edn1 (endothelin 1)
- cxcr4a (C-X-C motif chemokine receptor 4a)
- mymk (myomaker, myoblast fusion factor)
- unc45b (unc-45 myosin chaperone B)
- rbx1 (ring-box 1, E3 ubiquitin protein ligase)
- unm_tt254b
- dmd (dystrophin)
- dvl2 (dishevelled segment polarity protein 2)
- unm_tb222c
- pax3b (paired box 3b)
- gli2a (GLI family zinc finger 2a)
